negative regulation of epithelial cell proliferation involved in lung morphogenesis
Gallus gallus, Gene Ontology annotations

Any process that stops, prevents or reduces the frequency, rate or extent of epithelial cell proliferation involved in lung morphogenesis.

Identifier: GO:2000795
Parent terms: is a negative regulation of epithelial cell proliferation; is a regulation of epithelial cell proliferation involved in lung morphogenesis
Regulates: negatively regulates epithelial cell proliferation involved in lung morphogenesis
Aspect: biological process
Evidence codes: IEA electronic annotation; ISS sequence or structural similarity

Genes annotated directly (1):
- NFIB (nuclear factor I B): involved in, IEA; ISS
